DNA-templated transcription
Rattus norvegicus, Gene Ontology annotations

The synthesis of an RNA transcript from a DNA template.

Identifier: GO:0006351
Synonyms: DNA-dependent transcription; transcription, DNA-dependent; transcription, DNA-templated
Parent terms: is a RNA biosynthetic process; part of gene expression
Child terms with annotated genes: promoter clearance during DNA-templated transcription (9); DNA-templated transcription initiation (203); DNA-templated transcription termination (34); DNA-templated transcription elongation (105); transcription by RNA polymerase I (35); transcription by RNA polymerase II (319); transcription by RNA polymerase III (35); mitochondrial transcription (11); mRNA transcription (50); snRNA transcription (13); rRNA transcription (20); tRNA transcription (6); miRNA transcription (3); piRNA transcription (1); lncRNA transcription (4)
Aspect: biological process
Further genes annotated only to more specific terms: 342
Evidence codes: IDA direct assay; IEA electronic annotation; IMP mutant phenotype; ISO sequence orthology; ISS sequence or structural similarity

Genes annotated directly (9):
- E2f1 (E2F transcription factor 1): involved in, ISS; IEA; ISO
- Jun (Jun proto-oncogene, AP-1 transcription factor subunit): involved in, IDA PMID:16582099
- Mitf (melanocyte inducing transcription factor): involved in, IDA PMID:19524539
- Myc (MYC proto-oncogene, bHLH transcription factor): involved in, IDA PMID:15139290
- Nr4a2 (nuclear receptor subfamily 4, group A, member 2): involved in, ISS; ISO
- Pdx1 (pancreatic and duodenal homeobox 1): involved in, IMP PMID:15151993
- Slc39a8 (solute carrier family 39 member 8): acts upstream of, ISO
- Taf4 (TATA-box binding protein associated factor 4): acts upstream of or within, ISO | involved in, IEA
- Xab2 (XPA binding protein 2): involved in, IEA; ISO; ISS PMID:10944529

Genes annotated directly: involved in, IEA (191):
Arid1a Arid1b Arid2 Arid3a Arid3b Arid3c Arid4a Arid5a Arid5b Atf1 Camta1 Camta2 Cbfa2t2 Cbfa2t3 Ccnh Cebpa Cebpb Cebpd Cebpe Cebpg Dido1 Dmtf1l2 Ehf Elf1 Elf2
Elf4 Elf5 Elk3 Elk4 Ep300 Erf Erfl Erg Ets2 Etv1 Etv2 Etv3 Etv3l Etv4 Etv5 Etv6 Fli1 Gabpa Gcm2 Gpbp1 Gpbp1l1 Gpbp1l2 Gtf2e1 Gtf2e2 Gtf2h1
Gtf2h2 Gtf2ird1 Gtf2ird2 Helt Hes6 Hes7 Hey1 Hey2 Heyl Hira Hivep1 Hivep3 Hnf4g Hoxa9 Hoxb9 Hoxc9 Hoxd9 Ino80 Irf2 Irf3 Irf4 Irf5 Irf6 Irf7 Irf8
Irf9 Jarid2 Kdm4a Kdm4b Kdm4c Kdm5a Kdm5b Kdm5c Kdm5d Lin9 LOC100361636 LOC120098305 Mef2b Mideas Mier1 Mier2 Mier3 Msl3 Mta2 Mta3 Myb Mybl1 Mybl2 Mysm1 Ncor2
Nfib Nfic Nfil3 Nfix Nfkbiz Nr1h5 Nr2e1 Nr2e3 Nr2f1 Nr6a1 Pax1 Pax2 Pax3 Pax5 Pax7 Phf3 Polr1a Polr1b Polr1c Polr1d Polr1e Polr1f Polr1h Polr2a Polr2b
Polr2c Polr2e Polr2f Polr2g Polr2h Polr2i Polr2j Polr2k Polr2l Polr2sl1 Polr3a Polr3b Polr3c Polr3e Polr3h Polr3k Polrmt Pou2af1 Pou2af2 Pou2af3 Pou2f2 Pou5f1 Pou6f2 Ppard Prox1
Prox2 Rara Rarb Rarg Rbm15 Rbm15b Rcor1 Rcor3 Rfx1 Rfx5 Rfx6 Rfx7 Rfx8 RGD1564748 Rora Rorc Runx1t1 Runx3 Scai Sim1 Sim2 Snapc4 Spdef Spen Spic
Spocd1 Srf Taf4b Tcea1 Tcea2 Tcea3 Tceanc Tceanc2 Tead4 Terf1 Terf2 Trerf1 Zfp541 Zfpm1 Zfpm2 Zzz3

Genes annotated directly: acts upstream of or within, ISO (4):
- Stat1 (signal transducer and activator of transcription 1)
- Pias2 (protein inhibitor of activated STAT, 2)
- Ppp1r1b (protein phosphatase 1, regulatory (inhibitor) subunit 1B)
- Stat4 (signal transducer and activator of transcription 4)

Genes annotated directly: involved in, IEA; ISO (7):
Smad4 Mlf1 Col4a2 Klf4 Mtf1 Rfx3 Nkx2-8

Genes annotated directly: involved in, ISO (11):
Creb3, Fubp3, Hinfp, Hoxd3, Mef2a, Pax8, Rela, Scx, Smad1, Thap1, Zbtb7a
